# folic acid-containing compound metabolic process (GO:0006760)

Organism: Caenorhabditis elegans
Source: WormEnrichr library Coexpression Predicted GO Biological Process 2018
Set type: genes predicted for the term from their co-expression with genes already linked to it

Genes (200):
unc-108, csn-5, C47G2.3, cox-17, tac-1, rsp-5, cox-7C, lsm-4, his-72, lsm-1, phip-1, snb-1, snr-4, rer-1, rsl-24D1, pph-6, T27E9.2, mrps-16, tppp-1, lsm-3, mlc-5, F37F2.2, tipn-1, atp-5, eif-6,
fkb-2, tmed-4, asg-1, csc-1, ubc-16, mag-1, spp-1, T13F2.2, B0336.13, cfim-1, serp-1.2, pole-4, otub-1, F58F12.1, rpl-38, snr-2, smo-1, lsm-7, mrpl-20, ned-8, hsb-1, Y39B6A.34, atp-3, Y116A8C.30, dif-1,
flwr-1, apc-11, cup-2, cox-5A, szy-2, lgg-1, emr-1, ndab-1, F49C12.11, lmtr-2, ife-2, tomm-20, bir-1, snrp-3, ubl-5, lsm-6, snu-13, fndc-1, emre-1, F44E2.6, lin-52, spcs-2, Y62E10A.13, arch-1, mrpl-55,
agt-1, bud-31, timm-23, did-2, pmlr-1, pbs-4, rpl-34, rsp-6, R07E4.3, rab-39, ZK512.4, repo-1, frg-1, Y57E12AL.6, Y57G11C.33, W09G3.8, snr-1, djr-1.1, F26D11.1, dad-1, mai-2, sod-1, taf-13, sid-5, mrps-18A,
rpb-9, lsm-5, baf-1, F40A3.3, dpy-30, Y39B6A.3, arx-7, vps-2, cox-4, R02D3.8, ndx-4, trx-4, C01A2.4, fis-2, mtl-2, F45H10.2, mrps-11, iscu-1, blos-4, cuc-1, nduv-2, tin-13, R12E2.13, mxl-2, popl-4,
F29A7.6, ubc-18, ndua-7, nape-1, Y41E3.8, ral-1, taf-10, ddp-1, rsp-4, Y54G2A.18, arv-1, nlp-27, cyn-13, F56B3.11, pfd-1, nlp-2, dss-1, lgg-3, gtf-2A2, tli-1, copz-1, pvf-1, snr-6, dph-3, Y48A6B.3,
ndub-3, F13D11.3, C14B9.10, gstk-2, C07H6.2, F42F12.4, T03F6.3, his-71, sftb-6, atg-3, rpc-11, garr-1, immp-1, nxt-1, R10E4.9, coq-3, mlc-4, rbm-22, dlc-1, ZK550.6, nduf-6, F22B5.10, M02B7.2, romo-1, emc-6,
cox-6A, znf-593, Y82E9BR.3, snr-5, rnp-4, W04C9.2, arx-5, mrps-24, cks-1, Y74C10AL.2, rbx-1, tin-9.1, F35H10.5, F53E10.6, rab-19, cnc-2, asna-1, sdhd-1, tin-10, prdx-6, snr-3, JC8.4, vps-28, rpb-7, ubc-14
